GO term: methylglyoxal metabolic process
Species: Macaca mulatta
Database: Gene Ontology annotations
Description: The chemical reactions and pathways involving methylglyoxal, CH3-CO-CHO, the aldehyde of pyruvic acid.
Identifier: GO:0009438
Synonyms: methylglyoxal metabolism
Parent terms: is a aldehyde metabolic process; is a ketone metabolic process
Child terms with annotated genes: methylglyoxal biosynthetic process (1); methylglyoxal catabolic process (5)
Aspect: biological process
Evidence codes: IEA electronic annotation

Genes annotated directly (1):
- PARK7 (Parkinsonism associated deglycase): involved in, IEA

Further genes annotated to more specific terms (5):
GATD1, HAGH, HAGHL, PNKD, TPI1
